negative regulation of female gonad development
Homo sapiens, Gene Ontology annotations

Any process that stops, prevents, or reduces the frequency, rate or extent of female gonad development.

Identifier: GO:2000195
Synonyms: negative regulation of ovarian development; negative regulation of ovary development
Parent terms: is a negative regulation of gonad development; is a regulation of female gonad development
Regulates: negatively regulates female gonad development
Aspect: biological process
Evidence codes: IEA electronic annotation; ISS sequence or structural similarity

Genes annotated directly (3):
- NR5A1 (nuclear receptor subfamily 5 group A member 1): involved in, IEA
- WT1 (WT1 transcription factor): involved in, ISS
- ZFPM2 (zinc finger protein, FOG family member 2): involved in, IEA
